# tlr12

Organism: Homo sapiens
Source: Harmonizome dataset GeneRIF Biological Term Annotations
Set type: biological term
Association: gene-biological term associations from literature-supported statements describing functions of genes
Measurement: association by literature curation

Genes (11):
TLR7, TLR2, TLR9, TLR5, TLR8, TLR6, TLR1, MYD88, PPARG, TLR3, CXCL8
